Organism: Caenorhabditis elegans
Source: Gene Ontology annotations
Aspect: biological process
Evidence codes: IBA biological aspect of ancestor; IDA direct assay

Genes annotated directly (2):
- spat-1 (Protein aurora borealis): involved in, IBA
- cye-1 (G1/S-specific cyclin-E): involved in, IDA PMID:12606285

Further genes annotated to more specific terms (22):
cyb-3 san-1 knl-1 air-2 such-1 czw-1 bub-3 bir-1 zwl-1 apc-11 mat-3 prg-1 emb-27 rod-1 csc-1 gld-3 bub-1 zyg-1 lcmt-1 spdl-1 gfi-3 gld-2

GO term: regulation of mitotic nuclear division
Any process that modulates the frequency, rate or extent of mitosis.
Identifier: GO:0007088
Synonyms: regulation of mitosis
Parent terms: is a regulation of mitotic cell cycle; is a regulation of cell cycle process; is a regulation of nuclear division
Regulates: regulates mitotic nuclear division
Child terms with annotated genes: negative regulation of mitotic nuclear division (8); positive regulation of mitotic nuclear division (10); regulation of mitotic cell cycle spindle assembly checkpoint (8)
